Gene list: slc17a3
Species: Homo sapiens
Database: Harmonizome dataset GeneRIF Biological Term Annotations
Description: solute carrier family 17 (organic anion transporter), member 3. The protein encoded by this gene is a voltage-driven transporter that excretes intracellular urate and organic anions from the blood into renal tubule cells. Two transcript variants encoding different isoforms have been found for this gene. The longer isoform is a plasma membrane protein with transporter activity while the shorter isoform localizes to the endoplasmic reticulum. [provided by RefSeq, Aug 2012] (NCBI Entrez Gene Database, 10786)
Set type: biological term
Association: gene-biological term associations from literature-supported statements describing functions of genes
Measurement: association by literature curation

Genes (3):
- ABCG2 (ATP binding cassette subfamily G member 2 (JR blood group))
- SLC17A3 (solute carrier family 17 member 3)
- SLC2A9 (solute carrier family 2 member 9)
